# nucleotide-excision repair involved in interstrand cross-link repair

Organism: Aspergillus nidulans FGSC A4
Source: Gene Ontology annotations
Aspect: biological process
Evidence codes: IBA biological aspect of ancestor; IEA electronic annotation

Any nucleotide-excision repair that is involved in interstrand cross-link repair.

Genes annotated directly (2):
- ANIA_08713 (ssDNA endodeoxyribonuclease RAD1): involved in, IBA
- rad14 (DNA repair protein RAD14): involved in, IBA; IEA

Identifier: GO:1901255
Synonyms: NER involved in ICL repair; NER involved in interstrand cross-link repair; nucleotide-excision repair involved in ICL repair
Parent terms: is a nucleotide-excision repair; part of interstrand cross-link repair
